Organism: Homo sapiens
Source: DGIdb

Targets (4):
- ALPL (alkaline phosphatase, biomineralization associated): TTD
- CYP2B6 (cytochrome P450 family 2 subfamily B member 6): NCI
- GSTP1 (glutathione S-transferase pi 1): PharmGKB
- TGM2 (transglutaminase 2): NCI

Compound: LEVAMISOLE
